Curated Gene Ontology annotations of one organism
Evidence codes: EXP inferred from experiment; ISS sequence or structural similarity

extracellular region (cellular component, GO:0005576)
- P61510 (Omega-theraphotoxin-Asp1g): located in, EXP PMID:2742756
- P61509 (Omega-theraphotoxin-Asp1f): located in, EXP PMID:2742756

chloride ion binding (molecular function, GO:0031404)
- HCG (Hemocyanin G chain): enables, ISS
- HCF (Hemocyanin F chain): enables, ISS
- HCA (Hemocyanin A chain): enables, ISS
- HCB (Hemocyanin B chain): enables, ISS
- HCE (Hemocyanin E chain): enables, ISS
- HCD (Hemocyanin D chain): enables, ISS
- HCC (Hemocyanin C chain): enables, ISS

copper ion binding (molecular function, GO:0005507)
- HCG: enables, ISS
- HCF: enables, ISS
- HCA: enables, ISS
- HCB: enables, ISS
- HCE: enables, ISS
- HCD: enables, ISS
- HCC: enables, ISS

Organism: Aphonopelma sp.
